GO term: flavin adenine dinucleotide binding
Species: Nakaseomyces glabratus CBS 138
Database: Gene Ontology annotations
Description: Binding to FAD, flavin-adenine dinucleotide, the coenzyme or the prosthetic group of various flavoprotein oxidoreductase enzymes, in either the oxidized form, FAD, or the reduced form, FADH2.
Identifier: GO:0050660
Synonyms: FAD or FADH2 binding; flavine-adenine dinucleotide binding
Parent terms: is a nucleotide binding; is a anion binding
Child terms with annotated genes: FAD binding (5)
Aspect: molecular function
Evidence codes: IEA electronic annotation

Genes annotated directly: enables, IEA (17):
CAGL0A03740g CAGL0F08239g CAGL0H04125g CAGL0H04235g CAGL0H07865g CAGL0I02530g CAGL0I05588g CAGL0J06314g CAGL0L09229g CAGL0M09911g CAGL0M09977g DLD1 ERG1 GLR1 GLT1 IRC15 SDH1

Further genes annotated to more specific terms (2):
- CAGL0A03014g
- CAGL0H06919g
